# Generalized Epidermolysis Bullosa Simplex 2D

Organism: Rattus norvegicus
Source: Rat Genome Database disease ontology annotations
Evidence codes: ISO sequence orthology

This disease is characterized by widespread intraepidermal skin blistering and erosions from birth.

Genes annotated directly (1):
- Krt5 (keratin 5): ISO from OMIM; ISO from ClinVar PMID:11973334

Identifier: DOID:9000621
Synonyms: autosomal recessive generalized intermediate or severe epidermolysis bullosa simplex 2D; EBS2D
Parent terms: is a epidermolysis bullosa simplex
